ornithine lipid biosynthetic process
Pseudomonas aeruginosa PAO1, Gene Ontology annotations

The chemical reactions and pathways resulting in the formation of ornithine lipids, any of a class of phosphorus-free bacterial membrane lipids with an L-ornithine-derived head group.

Identifier: GO:0140371
Parent terms: is a amino acid biosynthetic process
Aspect: biological process
Evidence codes: IEA electronic annotation

Genes annotated directly (1):
- PA4350 (hypothetical protein): involved in, IEA
